Harel-Tora neurodevelopmental syndrome
Rattus norvegicus, Alliance of Genome Resources disease annotations

An autosomal dominant intellectual developmental disorder characterized by global developmental delay, hypotonia, delayed walking, variably impaired intellectual development with speech delay, and dysmorphic facial features that has material basis in heterozygous mutation in the ATXN7L3 gene on chromosome 17q21.

Identifier: DOID:0070711
Parent terms: is a autosomal dominant intellectual developmental disorder
Evidence codes: IEA electronic annotation

Associated genes (1):
- Atxn7l3 (ataxin 7-like 3): implicated via orthology, IEA based on ATXN7L3 (Hsa)
